# class I DNA-(apurinic or apyrimidinic site) endonuclease activity

Organism: Bos taurus
Source: Gene Ontology annotations
Aspect: molecular function
Evidence codes: IEA electronic annotation; ISS sequence or structural similarity

Catalysis of the cleavage of an AP site 3' of the baseless site by a beta-lyase mechanism, leaving an unsaturated aldehyde, termed a 3'-(4-hydroxy-5-phospho-2-pentenal) residue, and a 5'-phosphate.

Genes annotated directly (2):
- POLB (DNA polymerase beta): enables, IEA; ISS
- RPS3 (ribosomal protein S3): enables, IEA; ISS

Genes annotated directly: enables, IEA (8):
- ALKBH1 (alkB homolog 1, histone H2A dioxygenase)
- NEIL3 (nei like DNA glycosylase 3)
- XRCC5 (X-ray repair cross complementing 5)
- NEIL1 (nei like DNA glycosylase 1)
- NEIL2 (nei like DNA glycosylase 2)
- XRCC6 (X-ray repair cross complementing 6)
- NTHL1 (nth like DNA glycosylase 1)
- OGG1 (8-oxoguanine DNA glycosylase)

Identifier: GO:0140078
Synonyms: AP site-DNA 5'-phosphomonoester-lyase activity; class I DNA-(apurinic or apyrimidinic site) lyase activity; DNA-(apurinic or apyrimidinic site) 5'-phosphomonoester-lyase activity; DNA-(apurinic or apyrimidinic site) lyase activity
Parent terms: is a DNA-(apurinic or apyrimidinic site) endonuclease activity; is a carbon-oxygen lyase activity
